Phenotype: abnormal visceral yolk sac cavity morphology
Species: Mus musculus
Database: Mouse Genome Informatics, Mammalian Phenotype annotations of single-gene genotypes
Description: any structural anomaly of the closed space containing the yolk, formed by the fusion of the edges of the embryonic epiblast (hypoblast) and later surrounded by the visceral yolk sac (hypoblast and visceral yolk sac mesoderm)
Identifier: MP:0011201
Parent terms: is a abnormal extraembryonic tissue morphology

Genes whose perturbation gives this phenotype (4):
- Fktn (fukutin): Fktn<tm1Ttd>/Fktn<tm1Ttd> PMID:15837576
- Ptk2 (PTK2 protein tyrosine kinase 2): Ptk2<tm1Imeg>/Ptk2<tm1Imeg> PMID:7478517
- Dab2 (disabled 2, mitogen-responsive phosphoprotein): Dab2<tm1.1Cpr>/Dab2<tm1.1Cpr> PMID:11927540
- Myl1 (myosin, light polypeptide 1): Myl1<tm1Nros>/Myl1<tm1Nros> PMID:11884037
